Organism: Homo sapiens
Source: KEA3, NetworKIN library
Content: substrates predicted by NetworKIN

Predicted substrates (133):
AJUBA, ANAPC1, ANAPC10, ANAPC2, ANAPC4, ANAPC5, ANAPC7, ARRB2, ASPM, AURKA, AURKB, AURKC, BIRC6, BUB1, BUB1B, BUB3, CCNA2, CCNB1, CCNB2, CDC16, CDC20, CDC23, CDC25C, CDC26, CDC45,
CDCA3, CDCA8, CENPC, CENPE, CENPI, CENPT, CENPU, CEP55, CKAP5, CLASP1, CLIP1, CRYBG1, CUL3, DES, DLGAP5, DSN1, DTL, ECT2, ERCC6L, ESPL1, EVI5, FANCI, FEN1, FZR1, GFAP,
GTSE1, HASPIN, INCENP, KIF11, KIF14, KIF18A, KIF20A, KIF23, KIF2C, KIF4A, KNL1, MAD1L1, MAPRE1, MAPRE3, MCM2, MELK, MKI67, MYBL2, MYLK, NCAPD2, NCAPG, NCAPH, NDC80, NEK2, NPM1,
NSL1, NSUN2, NUCLEOLIN, NUDC, NUF2, NUP107, NUP133, NUP160, NUP85, NUSAP1, PCLAF, PEBP1, PLK1, PPP1CC, PPP1R7, PPP2R5C, PRC1, PSMA3, PSMA4, PSMA5, PSMA6, PSMB3, PSMB6, PSMC1, PSMC2,
PSMC3, PSMC4, PSMC5, PSMD1, PSMD11, PSMD14, PSMD2, PSMD7, PSMD9, PSMF1, PTTG1, RACGAP1, RAD21, RANGAP1, RB1, RCC2, SEPTIN1, SGO1, SGO2, SKA1, SMC4, SPC24, SPDL1, TACC1, TAOK1,
TOP2A, TPX2, TTK, UBE2S, VIM, XPO1, ZW10, ZWILCH

Kinase: AuroraB
